activin receptor complex (GO:0048179)
Rattus norvegicus, miEAA, GO Annotations indirect mature

microRNAs (7):
- rno-miR-130a-3p
- rno-miR-290
- rno-miR-30a-5p
- rno-miR-30b-5p
- rno-miR-30c-5p
- rno-miR-30e-5p
- rno-miR-382-5p
